retinitis pigmentosa 80
Danio rerio, Alliance of Genome Resources disease annotations

A retinitis pigmentosa that has material basis in homozygous or compound heterozygous mutation in the IFT140 gene on chromosome 16p13.

Identifier: DOID:0061111
Synonyms: RETINAL CILIOPATHY DUE TO MUTATION IN THE RETINITIS PIGMENTOSA-1 GENE; RP80
Parent terms: is a autosomal recessive disease; is a retinitis pigmentosa
Evidence codes: IEA electronic annotation

Associated genes (1):
- ift140 (intraflagellar transport 140 homolog (Chlamydomonas)): implicated via orthology, IEA based on IFT140 (Hsa)
